GO term: type 3 melanocortin receptor binding
Species: Danio rerio
Database: Gene Ontology annotations
Description: Binding to a type 3 melanocortin receptor.
Identifier: GO:0031781
Parent terms: is a melanocortin receptor binding
Aspect: molecular function
Evidence codes: IBA biological aspect of ancestor; IDA direct assay

Genes annotated directly (3):
- mrap2a (melanocortin 2 receptor accessory protein 2a): enables, IBA
- agrp (agouti related neuropeptide): enables, IDA PMID:20980662
- mrap2b (melanocortin 2 receptor accessory protein 2b): enables, IBA
